# positive regulation of hypersensitivity

Organism: Canis lupus familiaris
Source: Gene Ontology annotations
Aspect: biological process
Evidence codes: IEA electronic annotation

Any process that activates or increases the frequency, rate, or extent of hypersensitivity.

Genes annotated directly (1):
- CCR7 (C-C motif chemokine receptor 7): involved in, IEA

Further genes annotated to more specific terms (1):
ZP3

Identifier: GO:0002885
Synonyms: up regulation of hypersensitivity; up-regulation of hypersensitivity; upregulation of hypersensitivity
Parent terms: is a positive regulation of acute inflammatory response to antigenic stimulus; is a regulation of hypersensitivity
Regulates: positively regulates hypersensitivity
Child terms with annotated genes: positive regulation of type IV hypersensitivity (1)
